# Severe myopia

Organism: Homo sapiens
Source: Enrichr library DisGeNET
Set type: genes associated with a disease
Resource: https://www.disgenet.org

Genes (107):
ACAN ADAMTS10 ATF4 ATF6 ATP6V0A2 ATP6V1A ATP6V1E1 BLTP3B C1QTNF9B CABP4 CACNA1F CACNA2D4 CNGB3 COL11A1 COL18A1 COL1A1 COL2A1 COL9A1 COL9A2 CRYAB CRYBA4 CTNND2 DCN EGR1 EPYC
ERBB3 ERN1 ESR1 FBN1 FMOD FOS GGCT GNAT1 GNB3 GPR179 GRK1 GRM6 HGF IGF1 IGF1R IGFBP3 IGFBP4 IL10 IRX5 JUN KERA LRIT3 LRP2 LRPAP1 LTBP2
LUM MIPEP MIR328 MMP1 MMP3 MYCBP2 MYP1 MYP10 MYP11 MYP12 MYP15 MYP16 MYP2 MYP3 MYP5 NDP NYX OPN1LW OPTC P3H2 P4HA2 PAX6 PCOTH PDE6B PPFIA2
PRDM5 PRELP PRIMPOL PTPRR RAB28 RASGRF1 RBP3 RHO SAG SCO2 SHISA6 SLC19A1 SLC24A1 SLC39A5 SLITRK6 SMS SNTB1 TEX28 TGFB1 TGIF1 TIMP1 TIMP2 TIMP3 TRPM1 TTC8
VEGFA VIP VIPR2 ZEB2 ZIC2 ZNF469 ZNF644
